GO term: estradiol 17-beta-dehydrogenase [NAD(P)+] activity
Species: Mus musculus
Database: Gene Ontology annotations
Description: Catalysis of the reaction: estradiol-17-beta + NAD(P)+ = estrone + NAD(P)H + H+. The activity can use NAD+ or NADP+ as the acceptor.
Identifier: GO:0004303
Parent terms: is a steroid dehydrogenase activity, acting on the CH-OH group of donors, NAD or NADP as acceptor
Aspect: molecular function
Evidence codes: IBA biological aspect of ancestor; IDA direct assay; IEA electronic annotation; IMP mutant phenotype; ISO sequence orthology; ISS sequence or structural similarity

Genes annotated directly (14):
- Hsd17b6 (hydroxysteroid (17-beta) dehydrogenase 6): enables, IDA PMID:10537158; IDA (part of estrogen biosynthetic process; occurs in endoplasmic reticulum) PMID:10537158; IEA; ISO
- Rdh8 (retinol dehydrogenase 8): enables, IEA
- Akr1c6 (aldo-keto reductase family 1, member C6): enables, IDA PMID:7737980; IDA (part of estrogen biosynthetic process; occurs in cytosol) PMID:7737980; ISO
- Hsd17b13 (hydroxysteroid (17-beta) dehydrogenase 13): enables, IEA; ISS; ISO
- Hsd17b3 (hydroxysteroid (17-beta) dehydrogenase 3): enables, IEA; ISO
- Hsd17b11 (hydroxysteroid (17-beta) dehydrogenase 11): enables, IEA; ISO
- Hsd17b2 (hydroxysteroid (17-beta) dehydrogenase 2): enables, IEA; ISS; IBA; ISO
- Hsd17b7 (hydroxysteroid (17-beta) dehydrogenase 7): enables, IDA PMID:12732193; IDA (has output 17beta-estradiol) PMID:12732193; IDA PMID:9658408; IDA (part of estrogen biosynthetic process) PMID:9658408; 3 more
- Hsd17b12 (hydroxysteroid (17-beta) dehydrogenase 12): enables, IMP (part of estrogen biosynthetic process) PMID:25961203; IEA; ISS; ISO
- Hsd17b4 (hydroxysteroid (17-beta) dehydrogenase 4): enables, ISO; IEA
- Hsd17b10 (hydroxysteroid (17-beta) dehydrogenase 10): enables, IEA; ISS; IBA; ISO
- Hsd17b1 (hydroxysteroid (17-beta) dehydrogenase 1): enables, IDA PMID:8612620; IDA PMID:9658408; IDA (part of estrogen biosynthetic process) PMID:9658408; IEA; 3 more
- Hsd17b8 (hydroxysteroid 17-beta dehydrogenase 8): enables, IDA PMID:9712896; IDA (part of estrogen biosynthetic process; occurs in endoplasmic reticulum; has input 17beta-estradiol; has output estrone) PMID:9712896; IEA; ISS; 2 more
- Dhrs11 (dehydrogenase/reductase 11): enables, IEA; ISS; ISO

Genes annotated directly: enables, ISO (11):
- Akr1c21 (aldo-keto reductase family 1, member C21)
- Akr1c12 (aldo-keto reductase family 1, member C12)
- Akr1b10 (aldo-keto reductase family 1, member B10)
- Akr1cl (aldo-keto reductase family 1, member C-like)
- Akr1b7 (aldo-keto reductase family 1, member B7)
- Akr1c19 (aldo-keto reductase family 1, member C19)
- Akr1c13 (aldo-keto reductase family 1, member C13)
- Akr1c18 (aldo-keto reductase family 1, member C18)
- Akr1c20 (aldo-keto reductase family 1, member C20)
- Akr1c14 (aldo-keto reductase family 1, member C14)
- Akr1b8 (aldo-keto reductase family 1, member B8)
